# DICER1 syndrome

Organism: Xenopus laevis
Source: Alliance of Genome Resources disease annotations
Evidence codes: IEA electronic annotation

A syndrome that is characterized by an increased risk of developing pleuropulmonary blastoma, multinodular goiter, ovarian Sertoli-Leydig cell tumors, and/or other types of tumors, and that has material basis in heterozygous mutation in the DICER1 gene on chromosome 14q32. Mutations of the gene encoding the endoribonuclease, Dicer, disrupts the biogenesis and processing of miRNAs with subsequent disruption in control of gene expression.

Associated genes (2):
- dicer1.L (dicer 1, ribonuclease III L homeolog): implicated via orthology, IEA based on DICER1 (Hsa)
- dicer1.S (dicer 1, ribonuclease III S homeolog): implicated via orthology, IEA based on DICER1 (Hsa)

Identifier: DOID:0081063
Synonyms: Pleuro-pulmonary blastoma familial tumor susceptibility; Pleuro-pulmonary blastoma familial tumor susceptibility syndrome; Pleuropulmonary blastoma familial tumor susceptibility syndrome; PPB familial tumor susceptibility syndrome
Parent terms: is a autosomal dominant disease; is a syndrome; is a pulmonary blastoma
